# receptor tyrosine kinase binding

Organism: Macaca mulatta
Source: Gene Ontology annotations
Aspect: molecular function
Evidence codes: IBA biological aspect of ancestor; IEA electronic annotation; ISS sequence or structural similarity

Binding to a receptor that possesses protein tyrosine kinase activity.

Genes annotated directly (2):
- PTPN11 (protein tyrosine phosphatase non-receptor type 11): enables, IEA; IBA
- LRP4 (LDL receptor related protein 4): enables, IEA; ISS

Genes annotated directly: enables, IEA (35):
- RACK1 (receptor for activated C kinase 1)
- PCNA (proliferating cell nuclear antigen)
- STAP1 (signal transducing adaptor family member 1)
- GRB14 (growth factor receptor bound protein 14)
- PSPN (persephin)
- GDNF (glial cell derived neurotrophic factor)
- DAZAP2 (DAZ associated protein 2)
- DOCK4 (dedicator of cytokinesis 4)
- FIZ1 (FLT3 interacting zinc finger 1)
- ARHGEF16 (Rho guanine nucleotide exchange factor 16)
- NRTN (neurturin)
- GAS6 (growth arrest specific 6)
- MYOC (myocilin)
- ITGAD (integrin subunit alpha D)
- DGKQ (diacylglycerol kinase theta)
- PITPNM2 (phosphatidylinositol transfer protein membrane associated 2)
- PIK3R2 (phosphoinositide-3-kinase regulatory subunit 2)
- TP53 (tumor protein p53)
- PTPN14 (protein tyrosine phosphatase non-receptor type 14)
- RNF41 (ring finger protein 41)
- ARTN (artemin)
- GFRAL (GDNF family receptor alpha like)
- ZPR1 (ZPR1 zinc finger)
- PITPNM1 (phosphatidylinositol transfer protein membrane associated 1)
- HYAL2 (hyaluronidase 2)
- SHC4 (SHC adaptor protein 4)
- TOB1 (transducer of ERBB2, 1)
- SHC1 (SHC adaptor protein 1)
- PTPN2 (protein tyrosine phosphatase non-receptor type 2)
- ERBB2 (erb-b2 receptor tyrosine kinase 2)
- MAP3K7 (mitogen-activated protein kinase kinase kinase 7)
- PTPN1 (protein tyrosine phosphatase non-receptor type 1)
- ELMO2 (engulfment and cell motility 2)
- SOCS5 (suppressor of cytokine signaling 5)
- PITPNM3 (PITPNM family member 3)

Genes annotated directly: enables, IBA (7):
CRK NCK2 CBLC CBLB FLT3LG GRB2 CBL

Genes annotated directly: enables, IBA; IEA (8):
ALKAL1, ALKAL2, ANGPT1, ANGPT2, ANGPT4, CPNE3, MST1, NCK1

Further genes annotated to more specific terms (11):
- DOK2 (docking protein 2)
- FRS2 (fibroblast growth factor receptor substrate 2)
- FRS3 (fibroblast growth factor receptor substrate 3)
- GAB2 (GRB2 associated binding protein 2)
- GAB4 (GRB2 associated binding protein family member 4)
- IRS1 (insulin receptor substrate 1)
- IRS2 (insulin receptor substrate 2)
- IRS4 (insulin receptor substrate 4)
- SH2B2 (SH2B adaptor protein 2)
- SH2B3 (SH2B adaptor protein 3)
- TRADD (TNFRSF1A associated via death domain)

Identifier: GO:0030971
Parent terms: is a signaling receptor binding; is a protein tyrosine kinase binding
Child terms with annotated genes: transmembrane receptor protein tyrosine kinase adaptor activity (14)
